positive regulation of growth hormone receptor signaling pathway
Sus scrofa, Gene Ontology annotations

Any process that increases the rate, frequency or extent of the growth hormone receptor signaling pathway. The growth hormone receptor signaling pathway is the series of molecular signals generated as a consequence of growth hormone receptor binding to its physiological ligand.

Identifier: GO:0060399
Synonyms: positive regulation of growth hormone receptor signalling pathway
Parent terms: is a positive regulation of signal transduction; is a regulation of growth hormone receptor signaling pathway
Regulates: positively regulates growth hormone receptor signaling pathway
Aspect: biological process
Evidence codes: IEA electronic annotation

Genes annotated directly (1):
- JAK2 (Janus kinase 2): involved in, IEA
